Organism: Mus musculus
Source: Enrichr library KOMP2 Mouse Phenotypes 2022
Set type: genes associated with a phenotype
Resource: https://www.mousephenotype.org/

Genes (44):
- Ap4e1 (adaptor-related protein complex AP-4, epsilon 1)
- Aak1 (AP2 associated kinase 1)
- Pole2 (polymerase (DNA directed), epsilon 2 (p59 subunit))
- Homer2 (homer scaffolding protein 2)
- Stk36 (serine/threonine kinase 36)
- Mmp20 (matrix metallopeptidase 20 (enamelysin))
- Ncor2 (nuclear receptor co-repressor 2)
- Dyrk1b (dual-specificity tyrosine phosphorylation regulated kinase 1b)
- Tpm1 (tropomyosin 1, alpha)
- Parp1 (poly (ADP-ribose) polymerase family, member 1)
- Ptdss1 (phosphatidylserine synthase 1)
- Hjv (hemojuvelin BMP co-receptor)
- Mphosph9 (M-phase phosphoprotein 9)
- Dnmbp (dynamin binding protein)
- Laptm4a (lysosomal-associated protein transmembrane 4A)
- Pald1 (phosphatase domain containing, paladin 1)
- Clptm1l (CLPTM1-like)
- Mpi (mannose phosphate isomerase)
- Arhgef12 (Rho guanine nucleotide exchange factor 12)
- Usp31 (ubiquitin specific peptidase 31)
- Krt8 (keratin 8)
- Prss33 (serine protease 33)
- Ubl4b (ubiquitin-like 4B)
- Iah1 (isoamyl acetate-hydrolyzing esterase 1 homolog)
- Disc1 (disrupted in schizophrenia 1)
- Fam53a (family with sequence similarity 53, member A)
- Jun (Jun proto-oncogene, AP-1 transcription factor subunit)
- Tdo2 (tryptophan 2,3-dioxygenase)
- Erlec1 (endoplasmic reticulum lectin 1)
- Yipf5 (Yip1 domain family, member 5)
- Tmem175 (transmembrane protein 175)
- Dusp12 (dual specificity phosphatase 12)
- Prss57 (serine protease 57)
- Mccc2 (methylcrotonoyl-Coenzyme A carboxylase 2 (beta))
- Fbxo30 (F-box protein 30)
- Btbd7 (BTB domain containing 7)
- Marchf7 (membrane associated ring-CH-type finger 7)
- Ror1 (receptor tyrosine kinase-like orphan receptor 1)
- Fus (fused in sarcoma)
- Prdm8 (PR domain containing 8)
- Slc30a7 (solute carrier family 30 (zinc transporter), member 7)
- Kctd16 (potassium channel tetramerisation domain containing 16)
- Cav3 (caveolin 3)
- Sox14 (SRY (sex determining region Y)-box 14)

Gene list: Increased Prepulse Inhibition (MP:0009141)
